Relations of Homo sapiens ZNF174 in curated interaction databases, through Pathway Commons

ZNF174 interacts with AASDH (BioGRID) [PMID 33961781]; ADARB2 (HPRD) [PMID 17000644]; ALDH18A1 (HPRD) [PMID 17000644]; ARID5B (HPRD) [PMID 17000644]; ASF1A (BioGRID) [PMID 34079125]; ATF7IP (BioGRID) [PMID 33961781]; BCKDK (HPRD) [PMID 17000644]; BMAL1 (BioGRID) [PMID 29871923]; BTF3L4 (BioGRID) [PMID 33961781]; CCDC71 (BioGRID) [PMID 34780483]; CDC14B (IntAct/BioGRID) [PMID 27880917]; CDK6 (IntAct/BioGRID) [PMID 22094256]; CENPA (BioGRID) [PMID 34079125]; CENPV (HPRD) [PMID 17000644]; CHD2 (HPRD) [PMID 17000644]; COIL (BioGRID) [PMID 34079125]; DDX11 (BioGRID) [PMID 33961781]; DDX19B (BioGRID) [PMID 33961781]; EIF3J (BioGRID) [PMID 33961781]; EML4 (BioGRID) [PMID 33961781]; FAM120C (HPRD) [PMID 17000644]; FAM171A2 (BioGRID) [PMID 33961781]; H2BC10 (IntAct/BioGRID) [PMID 25281560, 34079125]; H2BC4 (IntAct/BioGRID) [PMID 25281560, 34079125]; H2BC6 (IntAct/BioGRID) [PMID 25281560, 34079125].
ZNF174 interacts with H2BC7 (IntAct/BioGRID) [PMID 25281560, 34079125]; H2BC8 (IntAct/BioGRID) [PMID 25281560, 34079125]; H3-3A (BioGRID) [PMID 36089195]; H3-3B (BioGRID) [PMID 36089195]; H3C1 (BioGRID) [PMID 36089195]; H3C10 (BioGRID) [PMID 36089195]; H3C11 (BioGRID) [PMID 36089195]; H3C12 (BioGRID) [PMID 36089195]; H3C2 (BioGRID) [PMID 36089195]; H3C3 (BioGRID) [PMID 36089195]; H3C4 (BioGRID) [PMID 36089195]; H3C6 (BioGRID) [PMID 36089195]; H3C7 (BioGRID) [PMID 36089195]; H3C8 (BioGRID) [PMID 36089195]; HCFC2 (BioGRID) [PMID 33961781]; INO80B (HPRD) [PMID 17000644]; INTS12 (BioGRID) [PMID 33961781]; IREB2 (BioGRID) [PMID 33961781]; MAX (BIND) [PMID 12808131]; MNAT1 (BioGRID) [PMID 33961781]; MOV10 (BioGRID) [PMID 22658674]; MYC (BIND) [PMID 12808131]; MZF1 (BioGRID) [PMID 18472161]; OGT (HPRD) [PMID 17000644]; ORC1 (IntAct/BioGRID) [PMID 26496610].
ZNF174 interacts with PARP12 (HPRD) [PMID 17000644]; PGBD1 (IntAct/BioGRID) [PMID 28514442, 33961781]; PI4K2B (BioGRID) [PMID 33961781]; PLCB3 (BioGRID) [PMID 33961781]; POLR1G (BioGRID) [PMID 34079125]; PPP1R10 (HPRD) [PMID 17000644]; PUS7 (BioGRID) [PMID 33961781]; RBAK (HPRD) [PMID 17000644]; RCOR1 (BioGRID) [PMID 33961781]; RCOR2 (BioGRID) [PMID 33961781]; RCOR3 (BioGRID) [PMID 33961781]; RREB1 (HPRD) [PMID 17000644]; RSBN1 (HPRD) [PMID 17000644]; SCAND1 (IntAct/BioGRID) [PMID 32296183, 33961781]; SKAP2 (BioGRID) [PMID 33961781]; SMC1A (BioGRID) [PMID 31010829]; SPTBN1 (HPRD) [PMID 17000644]; STAG2 (BioGRID) [PMID 31010829]; SUMO1 (IntAct/HPRD) [PMID 17000644]; TAF1 (BIND) [PMID 12808131]; TLR6 (HPRD) [PMID 17000644]; TP73 (BIND) [PMID 15678106]; WDR33 (HPRD) [PMID 17000644]; ZKSCAN1 (BioGRID) [PMID 33961781]; ZKSCAN3 (BioGRID) [PMID 33961781].
ZNF174 interacts with ZKSCAN4 (IntAct/BioGRID) [PMID 28514442, 33961781]; ZKSCAN8 (BioGRID) [PMID 10567577, 33961781]; ZMYM2 (BioGRID) [PMID 32891193, 33961781]; ZMYM4 (BioGRID) [PMID 33961781]; ZMYND11 (HPRD) [PMID 17000644]; ZNF18 (IntAct/BioGRID) [PMID 28514442, 33961781]; ZNF20 (HPRD) [PMID 10567577]; ZNF213 (BioGRID) [PMID 33961781]; ZNF232 (IntAct/BioGRID) [PMID 28514442, 33961781]; ZNF24 (IntAct/BioGRID/HPRD) [PMID 10567577, 28514442, 32296183, 33961781]; ZNF317 (HPRD) [PMID 17000644]; ZNF396 (IntAct/BioGRID) [PMID 26186194, 28514442, 33961781]; ZNF397 (IntAct/BioGRID) [PMID 26186194, 28514442, 33961781]; ZNF444 (IntAct/BioGRID) [PMID 26186194, 28514442, 33961781]; ZNF446 (BioGRID) [PMID 33961781]; ZNF483 (IntAct/BioGRID) [PMID 28514442, 33961781]; ZNF496 (BioGRID) [PMID 33961781]; ZNF500 (BioGRID) [PMID 33961781]; ZNF592 (HPRD) [PMID 17000644]; ZNF687 (HPRD) [PMID 17000644]; ZNF768 (HPRD) [PMID 17000644]; ZSCAN1 (IntAct/BioGRID) [PMID 26186194, 28514442, 33961781]; ZSCAN12 (HPRD) [PMID 17000644]; ZSCAN18 (IntAct/BioGRID) [PMID 32296183, 33961781]; ZSCAN20 (IntAct/BioGRID) [PMID 26186194, 28514442, 33961781].
ZNF174 interacts with ZSCAN21 (BioGRID) [PMID 33961781]; ZSCAN22 (IntAct/BioGRID) [PMID 32296183]; ZSCAN23 (BioGRID) [PMID 33961781]; ZSCAN32 (IntAct/BioGRID) [PMID 20211142, 26186194, 28514442, 32296183, 33961781].